# sphingosine metabolic process

Organism: Homo sapiens
Source: Harmonizome dataset GO Biological Process Annotations 2023
Set type: biological process
Association: gene-biological process associations from curated gene annotations
Measurement: association by literature curation

The chemical reactions and pathways involving sphingosine (sphing-4-enine), trans-D-erytho-2-amino-octadec-4-ene-1,3-diol, a long chain amino diol sphingoid base that occurs in most sphingolipids in animal tissues. (Gene Ontology, GO_0006670)

Genes (20):
ABCA2, ACER1, ACER2, ACER3, ASAH1, ASAH2, GBA1, NAAA, PLPP1, PLPP2, PLPP3, SGPP1, SGPP2, SPHK1, SPHK2, SPTLC1, SPTLC2, SPTLC3, SPTSSA, SPTSSB

Link: http://amigo.geneontology.org/amigo/term/GO_0006670
